Apteryx australis: curated Gene Ontology annotations
Source: UniProt-GOA
Evidence codes: ISS sequence or structural similarity

cytochrome-c oxidase activity (molecular function, GO:0004129)
- MT-CO2 (Cytochrome c oxidase subunit 2): enables, ISS
- MT-CO1 (Cytochrome c oxidase subunit 1): enables, ISS

mitochondrial inner membrane (cellular component, GO:0005743)
- MT-CO2: located in, ISS
- MT-CO1: located in, ISS
- MT-CYB (Cytochrome b): located in, ISS

respiratory chain complex IV (cellular component, GO:0045277)
- MT-CO2: part of, ISS
- MT-CO1: part of, ISS
